deoxyhypusine monooxygenase activity
Schizosaccharomyces pombe, Gene Ontology annotations

Catalysis of the reaction: protein N6-(4-aminobutyl)-L-lysine + donor-H2 + O2 = protein N6-((R)-4-amino-2-hydroxybutyl)-L-lysine + acceptor + H2O.

Identifier: GO:0019135
Synonyms: deoxyhypusine hydroxylase activity
Parent terms: is a monooxygenase activity; is a oxidoreductase activity, acting on paired donors, with incorporation or reduction of molecular oxygen; is a catalytic activity, acting on a protein
Aspect: molecular function
Evidence codes: IBA biological aspect of ancestor; IEA electronic annotation; ISO sequence orthology

Genes annotated directly (1):
- mmd1 (deoxyhypusine hydroxylase): enables, IEA; ISO (has input tif51); ISO (has input tif512); IBA
